Organism: Saccharomyces cerevisiae S288C
Source: Saccharomyces Genome Database phenotype annotations

Genes whose perturbation gives this phenotype (3):
- LSM1 (Lsm1p): null, classical genetics, sodium dodecyl sulfate (0.003%), increased sensitivity to Patulin, a DNA topoisomerase 1 inhibitor, in cells treated with SDS to incr PMID:40273104
- SOD1 (superoxide dismutase SOD1): null, classical genetics PMID:21648421
- TOP2 (DNA topoisomerase 2): conditional, classical genetics, permissive temperature (26°C) | sodium dodecyl sulfate (0.00, increased sensitivity to Patulin and also Xestoquinol, both DNA topoisomerase 1 inhibitors, in cells PMID:40273104

Phenotype: resistance to chemicals: decreased (patulin)
Parent terms: is a resistance to chemicals: decreased
